Organism: Pseudomonas aeruginosa PAO1
Source: Gene Ontology annotations
Aspect: molecular function
Evidence codes: IEA electronic annotation

Genes annotated directly (1):
- glcD: enables, IEA

GO term: (S)-2-hydroxy-acid oxidase activity
Catalysis of the reaction: (S)-2-hydroxy-acid + O2 = 2-oxo acid + H2O2.
Identifier: GO:0003973
Parent terms: is a oxidoreductase activity, acting on the CH-OH group of donors, oxygen as acceptor
